# NEURODEVELOPMENTAL DISORDER WITH LANGUAGE DELAY AND BEHAVIORAL ABNORMALITIES, WITH OR WITHOUT SEIZURES

Organism: Homo sapiens
Source: Rat Genome Database disease ontology annotations
Evidence codes: IAGP association of genotype and phenotype

This disease is characterized by global developmental delay with variably impaired intellectual development apparent from infancy or early childhood.

Genes annotated directly (1):
- AGO1 (argonaute RISC component 1): IAGP from ClinVar; IAGP from OMIM; IAGP from ClinVar PMID:25356899; 2 more

Identifier: DOID:9006049
Synonyms: AGO1-RELATED CONDITION; NEDLBAS
Parent terms: is a epilepsy; is a Neurodevelopmental Disorders; is a Multiple Abnormalities
